Gene set: Spinocerebellar Ataxia Type 7
Species: Homo sapiens
Database: Enrichr library DisGeNET
Set type: genes associated with a disease
Resource: https://www.disgenet.org

Genes (71):
- ATXN1L (ataxin 1 like)
- SPTBN2 (spectrin beta, non-erythrocytic 2)
- SUMO1 (small ubiquitin like modifier 1)
- HSPA4 (heat shock protein family A (Hsp70) member 4)
- PRNP (prion protein (Kanno blood group))
- ATG12 (autophagy related 12)
- ATXN7 (ataxin 7)
- SNX14 (sorting nexin 14)
- SUPT3H (SPT3 homolog, SAGA and STAGA complex component)
- CTCF (CCCTC-binding factor)
- TTBK2 (tau tubulin kinase 2)
- ANO10 (anoctamin 10)
- AFG3L2 (AFG3 like matrix AAA peptidase subunit 2)
- ATXN2 (ataxin 2)
- TP53 (tumor protein p53)
- TBP (TATA-box binding protein)
- RELN (reelin)
- WWOX (WW domain containing oxidoreductase)
- FOXC1 (forkhead box C1)
- TAF2 (TATA-box binding protein associated factor 2)
- NOP56 (NOP56 ribonucleoprotein)
- SPTLC3 (serine palmitoyltransferase long chain base subunit 3)
- VWA3B (von Willebrand factor A domain containing 3B)
- KAT2B (lysine acetyltransferase 2B)
- SLC1A3 (solute carrier family 1 member 3)
- TRPC3 (transient receptor potential cation channel subfamily C member 3)
- PML (PML nuclear body scaffold)
- GRM1 (glutamate metabotropic receptor 1)
- SCYL1 (SCY1 like pseudokinase 1)
- STUB1 (STIP1 homology and U-box containing protein 1)
- HDAC3 (histone deacetylase 3)
- CCDC88C (coiled-coil and HOOK domain protein 88C)
- SUMO2 (small ubiquitin like modifier 2)
- CRX (cone-rod homeobox)
- RBM17 (RNA binding motif protein 17)
- PRKCG (protein kinase C gamma)
- TDP2 (tyrosyl-DNA phosphodiesterase 2)
- GFI1 (growth factor independent 1 transcriptional repressor)
- ELOVL5 (ELOVL fatty acid elongase 5)
- CASP3 (caspase 3)
- CIC (capicua transcriptional repressor)
- RUBCN (rubicon autophagy regulator)
- ATXN3 (ataxin 3)
- NOX1 (NADPH oxidase 1)
- ATXN1 (ataxin 1)
- TGM6 (transglutaminase 6)
- UBA5 (ubiquitin like modifier activating enzyme 5)
- CACNA1A (calcium voltage-gated channel subunit alpha1 A)
- GRID2 (glutamate ionotropic receptor delta type subunit 2)
- TPP1 (tripeptidyl peptidase 1)
- ATN1 (atrophin 1)
- PPP2R2B (protein phosphatase 2 regulatory subunit Bbeta)
- HTT (huntingtin)
- CACNA1G (calcium voltage-gated channel subunit alpha1 G)
- IFNB1 (interferon beta 1)
- CTSD (cathepsin D)
- APLP2 (amyloid beta precursor like protein 2)
- DNAJB1P1 (DNAJB1 pseudogene 1)
- SMG1 (SMG1 nonsense mediated mRNA decay associated PI3K related kinase)
- CASP7 (caspase 7)
- CWF19L1 (CWF19 like cell cycle control factor 1)
- SYT14 (synaptotagmin 14)
- KAT2A (lysine acetyltransferase 2A)
- PDYN (prodynorphin)
- DNAJA1 (DnaJ heat shock protein family (Hsp40) member A1)
- MME (membrane metalloendopeptidase)
- DNAJB1 (DnaJ heat shock protein family (Hsp40) member B1)
- TRRAP (transformation/transcription domain associated protein)
- PCP2 (Purkinje cell protein 2)
- LY6E (lymphocyte antigen 6 family member E)
- ENPP2 (ectonucleotide pyrophosphatase/phosphodiesterase 2)
